# sulfur compound metabolic process

Organism: Schizosaccharomyces pombe
Source: Gene Ontology annotations
Aspect: biological process
Evidence codes: IEA electronic annotation; ISO sequence orthology

The chemical reactions and pathways involving the nonmetallic element sulfur or compounds that contain sulfur, such as the amino acids methionine and cysteine or the tripeptide glutathione.

Genes annotated directly (3):
- cbl1 (cystathionine beta-lyase): involved in, IEA
- rdl2 (thiosulfate sulfurtransferase Rdl2): involved in, ISO
- tol1 (3'(2'),5'-bisphosphate nucleotidase/inositol-1,4-bisphosphate 1-phosphatase): involved in, IEA

Further genes annotated to more specific terms (93):
ach1, acl1, acl2, acs1, adi1, bio2, cab4, cab5, cut6, cys11, cys12, cys2, dld1, dug1, egt1, egt2, erg12, erg8, gcs1, gcs2, ggg1, ggt1, ggt2, gsa1, gst3,
gst4, hal3, hcs1, hmg1, hom3, hom6, iah1, lat1, lcf1, lcf2, leu5, lip2, lip5, lsc2, mde1, met1, met10, met11, met14, met16, met17, met26, met3, met6, met9,
mri1, mta1, mvd1, nmt1, oar2, pcd1, pcs60, pda1, pdb1, pdx1, pgr1, pho4, pkp1, ppc1, ptk1, sam1, sir1, SPBC460.04c, SPOM_SPAC1039.08, SPOM_SPAC10F6.17C, SPOM_SPAC11D3.14C, SPOM_SPAC11D3.15, SPOM_SPAC16E8.17C, SPOM_SPAC1783.01, SPOM_SPAC23A1.14C,
SPOM_SPAC3A12.08, SPOM_SPAC57A7.07C, SPOM_SPAC9.06C, SPOM_SPBC12C2.03C, SPOM_SPBC8D2.18C, SPOM_SPCC18B5.05C, SPOM_SPCC757.05C, sua1, the13, the4, thi2, thi20, thi201, thi4, thr1, tnr3, trx1, utr4

Identifier: GO:0006790
Synonyms: sulfur metabolism; sulphur metabolic process; sulphur metabolism
Parent terms: is a metabolic process
Child terms with annotated genes: sulfur amino acid metabolic process (28); sulfate assimilation (8); acyl-CoA metabolic process (27); glutathione metabolic process (13); biotin metabolic process (1); lipoate metabolic process (3); coenzyme A metabolic process (7); alkanesulfonate metabolic process (1); thiamine-containing compound metabolic process (8); sulfur compound biosynthetic process (57); sulfur compound catabolic process (9); S-adenosylmethionine metabolic process (8); thiazole metabolic process (1); hydrogen sulfide metabolic process (5)
